Gene set: ubap1
Organism: Homo sapiens
Source: Harmonizome dataset GeneRIF Biological Term Annotations
Set type: biological term
Association: gene-biological term associations from literature-supported statements describing functions of genes
Measurement: association by literature curation
ubiquitin associated protein 1. This gene is a member of the UBA domain family, whose members include proteins having connections to ubiquitin and the ubiquitination pathway. The ubiquitin associated domain is thought to be a non-covalent ubiquitin binding domain consisting of a compact three helix bundle. This particular protein originates from a gene locus in a refined region on chromosome 9 undergoing loss of heterozygosity in nasopharyngeal carcinoma (NPC). Taking into account its cytogenetic location, this UBA domain family member is being studies as a putative target for mutation in nasopharyngeal carcinomas. Multiple alternatively spliced transcript variants encoding different isoforms have been found for this gene. [provided by RefSeq, Jan 2010] (NCBI Entrez Gene Database, 51271)

Genes (3):
- CDKN2A (cyclin dependent kinase inhibitor 2A)
- TARDBP (TAR DNA binding protein)
- UBAP1 (ubiquitin associated protein 1)
